Transcription factor: ZNF311 (zinc finger protein 311)
Species: Homo sapiens
Database: DoRothEA, low-confidence levels D and E
Confidence scale: A (highest, curated) to E (lowest, predicted from motifs or co-expression)

Confidence E, positive mode of regulation (198):
AARS2, AASDH, ACAD10, ACBD6, ACTMAP, ACY1, AGBL2, ANXA4, AP4B1, APOBEC3F, APOBEC3G, ARSD, ARV1, ASAH2B, ASTE1, ATXN7L1, BCS1L, BRCA1, C14orf93, C17orf75, C21orf58, C22orf46P, C2orf81, C4orf36, C5,
C5orf63, CALHM2, CBR4, CCDC191, CDPF1, CENPK, CEP162, CEP41, CHEK1, CLBA1, COQ3, COQ5, CPLANE2, DENND6B, DHX58, DNAI4, DNAL4, DPH5, DZIP3, EHHADH, ELAC1, ENOSF1, ENTPD5, ERI2, ERLIN2,
ERMARD, FAIM, FAM111A, FBXO15, FERRY3, FGFBP2, FGFBP3, FMO4, FPGT, GAL3ST4, GATB, GDF9, GGACT, GLE1, GSTA4, HDDC3, HEMK1, HENMT1, HERC6, HFE, HNMT, IFT46, IRAK1BP1, ITFG2, KLHDC9,
KLHL12, LHX4, LMAN2L, LPXN, LRRCC1, LRTOMT, LYPLAL1, MCM5, MCMDC2, MEAK7, MKS1, MORN4, MPI, MRPL40, MSH2, MTHFSD, MTRES1, NAPSA, NBPF3, NEK8, NEU3, NFS1, NUDT13, NVL, OARD1,
OMA1, ORC3, OSGEPL1, PAFAH2, PARP10, PATZ1, PCYOX1L, PIGV, PLEKHG4, POC5, POLL, POP5, PRIM1, PRIMPOL, PTCD2, PTGR2, PTPN18, PXMP4, RAD51D, RAD9B, RBM45, RBM4B, RECQL5, REST, RFC5,
RMI1, RNASEH2A, RNF170, SAAL1, SAMD9L, SCAND3, SCRN3, SIRT5, SKIDA1, SKP2, SLC24A1, SLC2A11, SLC35A5, SLX4IP, SMUG1, SNUPN, SOX9, SUMF1, TARS2, TCTA, TFB1M, TFCP2, TKFC, TLR3, TMEM107,
TMEM177, TMEM218, TMEM254, TMEM260, TMEM42, TMEM98, TRAM1L1, TRIM41, TRMT10A, TSEN2, TTC23L, TTC5, USP40, VILL, VIPAS39, VPS52, WDR5B, WDR93, ZBTB14, ZC3HC1, ZFP62, ZFP69, ZKSCAN3, ZKSCAN4, ZKSCAN7,
ZMYM1, ZMYND12, ZNF135, ZNF18, ZNF19, ZNF268, ZNF30, ZNF320, ZNF334, ZNF391, ZNF429, ZNF497, ZNF518A, ZNF572, ZNF594, ZNF599, ZNF691, ZNF717, ZNF763, ZNF774, ZNF816, ZNF839, ZSCAN30
